'de novo' L-methionine biosynthetic process
Saccharomyces cerevisiae S288C, Gene Ontology annotations

The chemical reactions and pathways resulting in the formation of L-methionine, the L-enantiomer of (2S)-2-amino-4-(methylsulfanyl)butanoic acid, from simpler components such as L-aspartate or L-homoserine. This process occurs in plants, bacteria, archae and fungi.

Identifier: GO:0071266
Synonyms: 'de novo' L-methionine anabolism; 'de novo' L-methionine biosynthesis; 'de novo' L-methionine formation; 'de novo' L-methionine synthesis
Parent terms: is a L-methionine biosynthetic process
Aspect: biological process
Evidence codes: IEA electronic annotation

Genes annotated directly (3):
- HOM3 (aspartate kinase): involved in, IEA
- HSU1 (cystathionine gamma-synthase): involved in, IEA
- MET17 (bifunctional cysteine synthase/O-acetylhomoserine aminocarboxypropyltransferase MET17): involved in, IEA
